metanephric proximal convoluted tubule segment 2 development
Gallus gallus, Gene Ontology annotations

The process whose specific outcome is the progression of the S2 portion of the metanephric proximal convoluted tubule over time, from its formation to the mature structure. The S2 portion of the metanephric proximal tubule is involved in reabsorption of water and sodium chloride.

Identifier: GO:0072232
Synonyms: metanephric S2 development
Parent terms: is a proximal convoluted tubule segment 2 development; part of metanephric proximal convoluted tubule development
Aspect: biological process
Evidence codes: IEA electronic annotation

Genes annotated directly (1):
- AQP1 (aquaporin 1): involved in, IEA
